# L-asparagine, sodium:proton antiporter activity

Organism: Rattus norvegicus
Source: Gene Ontology annotations
Aspect: molecular function
Evidence codes: EXP inferred from experiment; IDA direct assay; IEA electronic annotation; ISO sequence orthology; ISS sequence or structural similarity

Enables the transfer of a solute or solutes from one side of a membrane to the other according to the reaction: H+(in) + L-asparagine(out) + Na+(out) = H+(out) + L-asparagine(in) + Na+(in).

Genes annotated directly (2):
- Slc38a5 (solute carrier family 38, member 5): enables, EXP PMID:11698233; EXP PMID:22821889
- Slc38a3 (solute carrier family 38, member 3): enables, EXP PMID:10619430; EXP PMID:10823827; IDA PMID:11742981; IDA PMID:19596860; 5 more

Identifier: GO:0140831
Parent terms: is a L-asparagine transmembrane transporter activity; is a sodium:proton antiporter activity; is a amino acid:monoatomic cation antiporter activity
